microRNA set: ZMIZ1
Species: Homo sapiens
Database: miEAA, NPInter precursor

microRNAs (1):
hsa-mir-1301
